Organism: Homo sapiens
Source: Orphanet rare diseases and associated genes

Associated genes (1):
- COQ7 (coenzyme Q7, hydroxylase): disease-causing germline mutation(s), PMID:37077559

Disease: COQ7-related distal hereditary motor neuropathy
A rare autosomal recessive distal hereditary motor neuropathy characterized by severe, slowly progressive, symmetric distal muscle weakness and atrophy of the limbs predominantly due to length-dependent peripheral motor neuropathy. Both the lower and upper limbs are affected, with a lower-limb predominance at onset. Patients present with walking difficulties and frequent falls. Pes cavus may also be present. Sensory abnormalities are usually absent, or mild when present.
Identifier: ORPHA:658778
Parent terms: is a Coenzyme Q10 deficiency; is a Autosomal recessive distal hereditary motor neuropathy
